Panel: Miscellaneous Metabolic Disorders
Species: Homo sapiens
Database: PanelApp Australia gene panels (green: diagnostic grade; amber: borderline; red: low evidence)
Description: This panel contains genes that cause miscellaneous metabolic disorders, that are not present on any of the more specific metabolic disorders panels (see the Metabolic Disorders Superpanel for the full list of panels). It contains, but is not limited to, the following groups of conditions: -Disorders of purine and pyrimidine metabolism -Organic acidurias, and other disorders of amino acid and peptide metabolism -Disorders of bile acid metabolism and transport, and other disorders of the metabolism of sterols -Disorders of nucleotide metabolism -Disorders of glucose transport, and other disorders of carbohydrate metabolism (excluding glycogen storage disorders) -Disorders of zinc and manganese metabolism -Disorders of vitamins and cofactors This panel is a component of the Metabolic Disorders Superpanel.
Parent terms: is a Metabolic disorders

Genes on the panel (149):
- MOCS1 (molybdenum cofactor synthesis 1): green, (biallelic; Molybdenum cofactor deficiency A MIM#252150; Disorders of molybdenum cofactor metabolism) PMID:27604308 PMID:9731530
- POR (cytochrome p450 oxidoreductase): green, (biallelic; Antley-Bixler syndrome with genital anomalies and disordered steroidogenesis 201750; Disordered steroidogenesis due to cytochrome P450 oxidoreductase 613571) PMID:27604308 PMID:14758361
- MVK (mevalonate kinase): green, (biallelic; Mevalonic aciduria MIM#610377; Disorders of sterol biosynthesis) PMID:27604308 PMID:1377680
- LDHD (lactate dehydrogenase D): green, (biallelic; D-lactic aciduria with susceptibility to gout MIM#245450) PMID:40678184
- SC5D (sterol-C5-desaturase): green, (biallelic; Lathosterolosis, MIM#	607330) PMID:17853487 PMID:12189593
- ATIC (5-aminoimidazole-4-carboxamide ribonucleotide formyltransferase/IMP cyclohydrolase): green, (biallelic; AICA-ribosiduria due to ATIC deficiency MIM#608688; disorders of purine metabolism) PMID:15114530 PMID:32557644
- SPTLC2 (serine palmitoyltransferase long chain base subunit 2): green, (monoallelic; Neuropathy, hereditary sensory and autonomic, type IC, MIM#	613640; Serine palmitoyl transferase deficiency (Disorders of complex lipid synthesis)) PMID:27604308 PMID:20920666
- CD320 (CD320 molecule): amber, (biallelic; Methylmalonic aciduria, transient, due to transcobalamin receptor defect MIM#613646; Disorders of cobalamin absorption, transport and metabolism) PMID:29663633 PMID:27604308
- SLC1A1 (solute carrier family 1 member 1): amber, (biallelic; Dicarboxylic aminoaciduria, MIM#222730) PMID:21123949
- CYP7B1 (cytochrome P450 family 7 subfamily B member 1): green, (biallelic; Bile acid synthesis defect, congenital, 3 MIM#613812; Spastic paraplegia 5A, autosomal recessive MIM#270800) PMID:9802883 PMID:18252231
- ALPL (alkaline phosphatase, biomineralization associated): green, (both monoallelic and biallelic; Hypophosphatasia; disorder of bone metabolism) PMID:3174660 PMID:1409720
- SLC10A1 (solute carrier family 10 member 1): green, (biallelic; Familial hypercholanemia-2, MIM#619256) PMID:24867799 PMID:27882152
- GLYAT (glycine-N-acyltransferase): red, (biallelic; Neurodevelopmental disorder, MONDO:0700092, GLYAT-related) PMID:40747359
- GCSH (glycine cleavage system protein H): red, (biallelic; Glycine encephalopathy MIM#605899; Disorders of serine, glycine or glycerate metabolism) PMID:1671321 PMID:27604308
- DHCR24 (24-dehydrocholesterol reductase): green, (biallelic; Desmosterolosis, MONDO:0011217)
- MOCS2 (molybdenum cofactor synthesis 2): green, (biallelic; Molybdenum cofactor deficiency B MIM#252160; Disorders of molybdenum cofactor metabolism) PMID:27604308 PMID:10053004
- NT5C3A (5'-nucleotidase, cytosolic IIIA): green, (biallelic; Anemia, hemolytic, due to UMPH1 deficiency MIM#266120; disorder of pyrimidine metabolism) PMID:11369620 PMID:11369620
- CTH (cystathionine gamma-lyase): amber, (biallelic; Cystathioninuria MIM#219500) PMID:12574942 PMID:20584029
- GPHN (gephyrin): green, (biallelic; Molybdenum cofactor deficiency C MIM#615501; Disorders of molybdenum cofactor metabolism) PMID:27604308 PMID:11095995
- AASS (aminoadipate-semialdehyde synthase): amber, (biallelic; Hyperlysinemia, MIM# 238700) PMID:23570448
- SHPK (sedoheptulokinase): amber, (biallelic; Sedoheptulokinase deficiency MIM#617213) PMID:25647543 PMID:27604308
- PDXK (pyridoxal kinase): green, (biallelic; Neuropathy, hereditary motor and sensory, type VIC, with optic atrophy MIM#618511; Disorders of pyridoxine metabolism) PMID:32522499 PMID:31187503
- PREPL (prolyl endopeptidase like): green, (biallelic; Myasthenic syndrome, congenital, 22 MIM#616224; hypotonia-cystinuria syndrome) PMID:28726805 PMID:27604308
- ASS1 (argininosuccinate synthase 1): green, (biallelic; Citrullinemia MIM#215700; Urea cycle disorders and inherited hyperammonaemias) PMID:19006241
- ATP8B1 (ATPase phospholipid transporting 8B1): green, (biallelic; Cholestasis, progressive familial intrahepatic 1 MIM#211600; disorder of bile acid metabolism) PMID:9500542
- ABCB11 (ATP binding cassette subfamily B member 11): green, (biallelic; Cholestasis, progressive familial intrahepatic 2 MIM#601847; disorder of bile acid metabolism) PMID:9806540
- WDR45 (WD repeat domain 45): green, (x-linked; Neurodegeneration with brain iron accumulation 5, MIM#	300894) PMID:23176820
- RPIA (ribose 5-phosphate isomerase A): green, (biallelic; Ribose 5-phosphate isomerase deficiency, MIM#	608611; Leukoencephalopathy) PMID:14988808 PMID:31056085
- SLC46A1 (solute carrier family 46 member 1): green, (biallelic; Folate malabsorption, hereditary, MIM#	229050) PMID:17446347 PMID:17129779
- STS (steroid sulfatase): green, (x-linked; Ichthyosis, X-linked	308100; Sterol metabolism disorder)
- LBR (lamin B receptor): green, (biallelic; Greenberg skeletal dysplasia MIM#215140; Disorders of sterol biosynthesis) PMID:12618959 PMID:27604308
- HIBADH (3-hydroxyisobutyrate dehydrogenase): red, (biallelic; organic aciduria) PMID:34176136
- TALDO1 (transaldolase 1): green, (biallelic; Transaldolase deficiency	, MIM#606003)
- OAT (ornithine aminotransferase): green, (biallelic; Gyrate atrophy of choroid and retina with or without ornithinemia - MIM#258870) PMID:33068755 PMID:1618792
- ACY1 (aminoacylase 1): green, (biallelic; Aminoacylase 1 deficiency MIM#609924; disorder of amino acid metabolism) PMID:16465618 PMID:17562838
- GLYCTK (glycerate kinase): green, (biallelic; D-glyceric aciduria MIM#220120; Disorders of serine, glycine or glycerate metabolism) PMID:20949620 PMID:31837836
- HSD3B7 (hydroxy-delta-5-steroid dehydrogenase, 3 beta- and steroid delta-isomerase 7): green, (biallelic; Bile acid synthesis defect, congenital, 1 MIM#607765; Disorders of bile acid biosynthesis) PMID:11067870 PMID:27604308
- NSDHL (NAD(P) dependent 3-beta-hydroxysteroid dehydrogenase NSDHL): green, (x-linked; CHILD syndrome MIM#308050; Disorders of sterol biosynthesis) PMID:27604308 PMID:10710235
- SLC27A5 (solute carrier family 27 member 5): red, (biallelic; Bile acid-CoA ligase deficiency; Disorders of bile acid biosynthesis) PMID:22089923 PMID:27604308
- HAL (histidine ammonia-lyase): amber, (both monoallelic and biallelic; Histidinemia MIM#235800; Disorders of histidine, tryptophan or lysine metabolism) PMID:27604308 PMID:15806399
- TREX1 (three prime repair exonuclease 1): green, (both monoallelic and biallelic; Aicardi-Goutieres syndrome 1, dominant and recessive, MIM#	225750; Disorder of nucleotide metabolism)
- PCK1 (phosphoenolpyruvate carboxykinase 1): green, (biallelic; Phosphoenolpyruvate carboxykinase deficiency, cytosolic MIM#261680; Disorders of gluconeogenesis) PMID:24863970 PMID:28216384
- UMPS (uridine monophosphate synthetase): green, (biallelic; Orotic aciduria, MIM#	258900)
- FMO3 (flavin containing dimethylaniline monoxygenase 3): green, (biallelic; Trimethylaminuria MIM#602079; Disorders and variants of other enzymes that oxidise xenobiotics) PMID:27604308 PMID:9536088
- PHGDH (phosphoglycerate dehydrogenase): green, (biallelic; Neu-Laxova syndrome 1 256520; Phosphoglycerate dehydrogenase deficiency 601815) PMID:24836451 PMID:25152457
- ALDOB (aldolase, fructose-bisphosphate B): green, (biallelic; Fructose intolerance, hereditary, MIM# 229600)
- TXNIP (thioredoxin interacting protein): green, (biallelic; Metabolic disease MONDO:0005066, TXNIP-related) PMID:41116060 PMID:30755400
- GALT (galactose-1-phosphate uridylyltransferase): green, (biallelic; Galactosemia MIM#230400; Disorders of galactose metabolism) PMID:27604308 PMID:2011574
- LARS1 (leucyl-tRNA synthetase 1): green, (biallelic; Infantile liver failure syndrome 1 MIM#615438; disorder of leucine metabolism) PMID:22607940 PMID:30349989
- MAT1A (methionine adenosyltransferase 1A): green, (both monoallelic and biallelic; Hypermethioninemia, persistent, autosomal dominant, due to methionine adenosyltransferase I/III deficiency MIM#250850; Methionine adenosyltransferase deficiency) PMID:27604308 PMID:7560086
- DHTKD1 (dehydrogenase E1 and transketolase domain containing 1): green, (biallelic; 2-aminoadipic 2-oxoadipic aciduria MONDO:0008774)
- LCT (lactase): green, (biallelic; Lactase deficiency, congenital MIM#223000; Other carbohydrate disorders) PMID:9758622 PMID:27604308
- OPLAH (5-oxoprolinase, ATP-hydrolysing): amber, (biallelic; 5-oxoprolinase deficiency MIM#260005; Disorders of the gamma-glutamyl cycle) PMID:27604308 PMID:27477828
- MCEE (methylmalonyl-CoA epimerase): green, (biallelic; Methylmalonyl-CoA epimerase deficiency MIM#251120; Organic acidurias) PMID:27604308 PMID:16752391
- SLC5A6 (solute carrier family 5 member 6): green, (biallelic; Neurodegeneration, infantile-onset, biotin-responsive, MIM# 618973) PMID:29669219 PMID:23104561
- SARDH (sarcosine dehydrogenase): amber, (biallelic; Sarcosinemia MIM#268900; Disorders of serine, glycine or glycerate metabolism) PMID:22825317 PMID:27604308
- ADA (adenosine deaminase): green, (biallelic; Adenosine deaminase deficiency, partial MIM#102700; Severe combined immunodeficiency due to ADA deficiency MIM#102700) PMID:3475710 PMID:3684597
- AHCY (adenosylhomocysteinase): green, (biallelic; Hypermethioninemia with deficiency of S-adenosylhomocysteine hydrolase MIM#613752; disorder of methionine metabolism) PMID:28779239 PMID:26095522
- GLUL (glutamate-ammonia ligase): green, (both monoallelic and biallelic; Glutamine deficiency, congenital MIM#610015; Developmental and epileptic encephalopathy 116, MIM# 620806) PMID:16267323 PMID:21353613
- TDO2 (tryptophan 2,3-dioxygenase): red, (biallelic; Hypertryptophanemia MIM#600627; Disorders of histidine, tryptophan or lysine metabolism) PMID:28285122 PMID:27604308
- GALK1 (galactokinase 1): green, (biallelic; Galactokinase deficiency with cataracts MIM#230200; Disorders of galactose metabolism) PMID:27604308 PMID:5129682
- AKR1D1 (aldo-keto reductase family 1 member D1): green, (biallelic; Bile acid synthesis defect, congenital, 2 MIM#235555; disorder of bile acid metabolism) PMID:12970144 PMID:20522910
- RBP4 (retinol binding protein 4): green, (both monoallelic and biallelic; Microphthalmia, isolated, with coloboma 10, MIM#	616428; Retinal dystrophy, iris coloboma, and comedogenic acne syndrome, MIM#	615147) PMID:9888420 PMID:23189188
- SPTLC1 (serine palmitoyltransferase long chain base subunit 1): green, (monoallelic; Neuropathy, hereditary sensory and autonomic, type IA, MIM#	162400; Serine palmitoyl transferase deficiency (Disorders of complex lipid synthesis)) PMID:27604308 PMID:20097765
- GCLC (glutamate-cysteine ligase catalytic subunit): green, (biallelic; Hemolytic anemia due to gamma-glutamylcysteine synthetase deficiency MIM#230450; Disorders of the gamma-glutamyl cycle) PMID:27604308 PMID:10515893
- SI (sucrase-isomaltase): green, (biallelic; Sucrase-isomaltase deficiency, congenital, MIM#	222900)
- ABHD12 (abhydrolase domain containing 12, lysophospholipase): green, (biallelic; Polyneuropathy, hearing loss, ataxia, retinitis pigmentosa, and cataract MIM#612674; disorder of of endocannabinoid metabolism) PMID:20797687
- TTPA (alpha tocopherol transfer protein): green, (biallelic; Ataxia with isolated vitamin E deficiency MIM#277460; disorders of vitamins and cofactors) PMID:27604308 PMID:7719340
- SLC39A4 (solute carrier family 39 member 4): green, (biallelic; Acrodermatitis enteropathica MIM#201100; (Disorder of zinc metabolism)) PMID:27604308 PMID:12068297
- PYCR1 (pyrroline-5-carboxylate reductase 1): green, (biallelic; Cutis laxa, autosomal recessive, type IIB MIM#612940; Cutis laxa, autosomal recessive, type IIIB MIM#614438) PMID:19576563 PMID:27604308
- GLS (glutaminase): green, (both monoallelic and biallelic; Developmental and epileptic encephalopathy 71 MIM#618328; Global developmental delay, progressive ataxia, and elevated glutamine MIM#618412) PMID:30575854 PMID:30970188
- UROC1 (urocanate hydratase 1): amber, (biallelic; Urocanase deficiency, MIM#276880) PMID:19304569 PMID:30619714
- GALM (galactose mutarotase): green, (biallelic; Galactosemia IV MIM#618881; Disorders of galactose metabolism) PMID:30451973 PMID:30910422
- SLC6A8 (solute carrier family 6 member 8): green, (x-linked; Cerebral creatine deficiency syndrome 1, MIM#	300352) PMID:27604308 PMID:16738945
- DHCR7 (7-dehydrocholesterol reductase): green, (biallelic; Smith-Lemli-Opitz syndrome MIM#270400; Disorders of sterol biosynthesis) PMID:7560069 PMID:9634533
- ADSL (adenylosuccinate lyase): green, (biallelic; Adenylosuccinase deficiency MIM#103050; disorder of purine metabolism) PMID:1302001 PMID:22180458
- CYP27A1 (cytochrome P450 family 27 subfamily A member 1): green, (biallelic; Cerebrotendinous xanthomatosis	MIM#213700; Disorders of bile acid biosynthesis) PMID:2019602
- ASPA (aspartoacylase): green, (biallelic; Canavan disease MIM#271900; disorder of amino acid metabolism) PMID:8252036 PMID:8023850
- DMGDH (dimethylglycine dehydrogenase): red, (biallelic; Dimethylglycine dehydrogenase deficiency MIM#605850) PMID:11231903 PMID:18937046
- SLC30A10 (solute carrier family 30 member 10): green, (biallelic; Hypermanganesemia with dystonia 1, MIM#	613280) PMID:22341972
- KHK (ketohexokinase): amber, (biallelic; Fructosuria MIM#229800; Disorders of fructose metabolism) PMID:7833921 PMID:27604308
- HAAO (3-hydroxyanthranilate 3,4-dioxygenase): green, (biallelic; Vertebral, cardiac, renal, and limb defects syndrome 1 MIM#617660; NAD deficiency) PMID:28792876 PMID:33942433
- BTD (biotinidase): green, (biallelic; Biotinidase deficiency MIM#253260; disorder of biotin metabolism) PMID:7550325
- SLC5A1 (solute carrier family 5 member 1): green, (biallelic; Glucose/galactose malabsorption MIM# 606824; (Disorders of glucose transport)) PMID:27604308 PMID:2008213
- GGT1 (gamma-glutamyltransferase 1): amber, (both monoallelic and biallelic; Glutathioninuria MIM#231950; Disorders of the gamma-glutamyl cycle) PMID:31520399 PMID:27604308
- SUGCT (succinyl-CoA:glutarate-CoA transferase): amber, (biallelic; Glutaric aciduria III MIM#231690; Organic acidurias) PMID:28766179 PMID:18926513
- GAMT (guanidinoacetate N-methyltransferase): green, (biallelic; Cerebral creatine deficiency syndrome 2 MIM#612736; Disorders of creatinine metabolism) PMID:27604308 PMID:8651275
- CTSC (cathepsin C): green, (biallelic; Haim-Munk syndrome MIM#245010; Papillon-Lefevre syndrome MIM#245000) PMID:10581027
- ACSF3 (acyl-CoA synthetase family member 3): amber, (biallelic; Combined malonic and methylmalonic aciduria MIM#614265) PMID:21841779 PMID:30740739
- TAT (tyrosine aminotransferase): green, (biallelic; Tyrosinemia, type II, MIM#	276600)
- SLC16A1 (solute carrier family 16 member 1): green, (both monoallelic and biallelic; Monocarboxylate transporter 1 deficiency, MIM#	616095) PMID:25390740
- MTHFR (methylenetetrahydrofolate reductase): green, (biallelic; Homocystinuria due to MTHFR deficiency MIM#236250; Disorders of folate metabolism and transport) PMID:27604308 PMID:7920641
- SAR1B (secretion associated Ras related GTPase 1B): green, (biallelic; Chylomicron retention disease, MIM#	246700) PMID:12692552
- PNP (purine nucleoside phosphorylase): green, (biallelic; Immunodeficiency due to purine nucleoside phosphorylase deficiency, MIM#	613179) PMID:3029074 PMID:1384322
- MTRR (5-methyltetrahydrofolate-homocysteine methyltransferase reductase): green, (biallelic; Homocystinuria-megaloblastic anemia, cbl E type MIM#236270; Disorders of the metabolism of sulphur amino acids) PMID:27604308 PMID:9501215
- UGT1A1 (UDP glucuronosyltransferase family 1 member A1): green, (biallelic; Bilirubin UDP-glucuronosyltransferase 1 deficiency (Disorders of bile acid metabolism and transport); Crigler-Najjar syndrome, type I 218800)
- ALDH4A1 (aldehyde dehydrogenase 4 family member A1): green, (biallelic; Hyperprolinemia, type II MIM#239510; disorders of ornithine or proline metabolism) PMID:9700195 PMID:31884946
- HGD (homogentisate 1,2-dioxygenase): green, (biallelic; Alkaptonuria MIM#203500; Disorders of phenylalanine or tyrosine metabolism) PMID:8782815 PMID:27604308
- DPYD (dihydropyrimidine dehydrogenase): green, (biallelic; Dihydropyrimidine dehydrogenase deficiency MIM#274270; 5-fluorouracil toxicity MIM#274270) PMID:8051923
- AMT (aminomethyltransferase): green, (biallelic; Glycine encephalopathy MIM#605899; disorder of glycine metabolism) PMID:8188235 PMID:10873393
- ITPA (inosine triphosphatase): green, (biallelic; Inosine triphosphatase deficiency MIM#613850; Developmental and epileptic encephalopathy 35 MIM#616647) PMID:27604308 PMID:12384777
- MCCC1 (methylcrotonyl-CoA carboxylase subunit 1): green, (biallelic; 3-Methylcrotonyl-CoA carboxylase 1 deficiency MIM#210200; Organic acidurias) PMID:36822454 PMID:31730530
- FTCD (formimidoyltransferase cyclodeaminase): green, (biallelic; Glutamate formiminotransferase deficiency MIM#229100; Disorders of histidine, tryptophan or lysine metabolism)
- GCDH (glutaryl-CoA dehydrogenase): green, (biallelic; Glutaricaciduria, type I MIM#231670; Organic acidurias) PMID:27604308 PMID:8541831
- ABCB4 (ATP binding cassette subfamily B member 4): green, (biallelic; Progressive familial intrahepatic cholestasis type 3, MONDO:0011214)
- PPA1 (inorganic pyrophosphatase 1): red, (biallelic; Galactosaemia, MONDO:0018116) PMID:37999237
- ATP7A (ATPase copper transporting alpha): green, (x-linked; Menkes disease MIM#309400; Occipital horn syndrome MIM#304150) PMID:7842019 PMID:8981948
- GK (glycerol kinase): green, (x-linked; Glycerol kinase deficiency MIM#307030; Disorders of glycerol metabolism) PMID:27604308 PMID:8499912
- GLDC (glycine decarboxylase): green, (biallelic; Glycine encephalopathy MIM#605899; Disorders of serine, glycine or glycerate metabolism) PMID:27604308 PMID:2246863
- FDFT1 (farnesyl-diphosphate farnesyltransferase 1): green, (biallelic; squalene synthase deficiency MONDO:0032566) PMID:29909962
- L2HGDH (L-2-hydroxyglutarate dehydrogenase): green, (biallelic; L-2-hydroxyglutaric aciduria MIM#236792; organic acidurias) PMID:27604308 PMID:15385440
- PRPS1 (phosphoribosyl pyrophosphate synthetase 1): green, (x-linked; Arts syndrome 301835; Charcot-Marie-Tooth disease, X-linked recessive, 5 311070)
- UPB1 (beta-ureidopropionase 1): green, (biallelic; Beta-ureidopropionase deficiency, MIM#	613161) PMID:27604308 PMID:24526388
- EPG5 (ectopic P-granules 5 autophagy tethering factor): green, (biallelic; Vici syndrome MIM#242840; Congenital disorders of autophagy) PMID:23222957 PMID:26715604
- ALDH3A2 (aldehyde dehydrogenase 3 family member A2): green, (biallelic; Sjogren-Larsson syndrome MIM#270200; disorder of lipid metabolism) PMID:8528251 PMID:31273323
- GPD1 (glycerol-3-phosphate dehydrogenase 1): green, (biallelic; Hypertriglyceridemia, transient infantile MIM#614480; glycerol-3-phosphate dehydrogenase deficiency) PMID:32591995 PMID:22226083
- MSMO1 (methylsterol monooxygenase 1): green, (biallelic; Microcephaly, congenital cataract, and psoriasiform dermatitis MIM#616834; Disorders of the metabolism of sterols) PMID:27604308 PMID:21285510
- GNMT (glycine N-methyltransferase): green, (biallelic; Glycine N-methyltransferase deficiency MIM#606664; Disorders of the metabolism of sulphur amino acids) PMID:11810299 PMID:14739680
- CBS (cystathionine beta-synthase): green, (biallelic; Homocystinuria, B6-responsive and nonresponsive types MIM#236200; disorder of intracellular cobalamin metabolism) PMID:7967489
- PRODH (proline dehydrogenase 1): green, (biallelic; Hyperprolinemia, type I	239500; Proline oxidase deficiency) PMID:17412540 PMID:12217952
- MCCC2 (methylcrotonyl-CoA carboxylase subunit 2): green, (biallelic; 3-Methylcrotonyl-CoA carboxylase 2 deficiency MIM#210210; Organic acidurias) PMID:27604308 PMID:11181649
- DPYS (dihydropyrimidinase): green, (biallelic; Dihydropyrimidinuria MIM#222748; Disorders of pyrimidine metabolism)
- HPD (4-hydroxyphenylpyruvate dioxygenase): green, (both monoallelic and biallelic; Hawkinsinuria MIM#140350; Tyrosinemia, type III MIM#276710) PMID:10942115 PMID:11073718
- ALDH7A1 (aldehyde dehydrogenase 7 family member A1): green, (biallelic; Epilepsy, pyridoxine-dependent MM#266100; disorder of lysine metabolism) PMID:16491085 PMID:17068770
- PSAT1 (phosphoserine aminotransferase 1): green, (biallelic; Phosphoserine aminotransferase deficiency MIM#610992; Neu-Laxova syndrome 2 MIM#616038) PMID:32077105
- SUOX (sulfite oxidase): green, (biallelic; Sulfite oxidase deficiency, MIM#	272300) PMID:9428520 PMID:15952210
- BAAT (bile acid-CoA:amino acid N-acyltransferase): green, (biallelic; Bile acid conjugation defect 1, MIM# 619232; Hypercholanemia, familial MIM#607748) PMID:12704386 PMID:23415802
- ARG1 (arginase 1): green, (biallelic; Argininemia MIM#207800; Urea cycle disorders and inherited hyperammonaemias) PMID:2365823 PMID:1598908
- ABHD5 (abhydrolase domain containing 5, lysophosphatidic acid acyltransferase): green, (biallelic; Chanarin-Dorfman syndrome MIM#275630; neutral lipid storage disease with ichthyosis) PMID:30795549
- HS2ST1 (heparan sulfate 2-O-sulfotransferase 1): green, (biallelic; Neurofacioskeletal syndrome with or without renal agenesis, MIM#619194; Developmental delay and corpus callosum, skeletal, and renal abnormalities) PMID:33159882
- ASL (argininosuccinate lyase): green, (biallelic; Argininosuccinic aciduria MIM#207900; Urea cycle disorders and inherited hyperammonaemias) PMID:2263616 PMID:12384776
- DCXR (dicarbonyl and L-xylulose reductase): amber, (biallelic; Pentosuria MIM#260800; Disorders of pentose metabolism) PMID:22042873
- SLC2A1 (solute carrier family 2 member 1): green, (both monoallelic and biallelic; GLUT1 deficiency syndrome 1, infantile onset, severe, 606777; GLUT1 deficiency syndrome 2, childhood onset, 612126)
- DHODH (dihydroorotate dehydrogenase (quinone)): green, (biallelic; Miller syndrome MIM#263750; Disorders of pyrimidine metabolism) PMID:19915526
- PSPH (phosphoserine phosphatase): green, (biallelic; Phosphoserine phosphatase deficiency MIM#614023; Disorders of serine, glycine or glycerate metabolism) PMID:14673469 PMID:25080166
- SLC6A19 (solute carrier family 6 member 19): green, (both monoallelic and biallelic; Hartnup disorder, MIM#	234500; Hyperglycinuria, MIM#	138500)
- PEPD (peptidase D): green, (biallelic; Prolidase deficiency MIM#170100; disorders of peptide metabolism) PMID:27604308 PMID:2365824
- PAH (phenylalanine hydroxylase): green, (biallelic; Phenylketonuria MIM#261600; Disorders of phenylalanine or tyrosine metabolism) PMID:27604308 PMID:3008810
- ASPNAT (aspartate N-acetyltransferase): red, (biallelic; N-acetylaspartate deficiency - MIM#614063) PMID:11310630 PMID:19807691
- KYNU (kynureninase): green, (biallelic; Hydroxykynureninuria MIM#236800; Vertebral, cardiac, renal, and limb defects syndrome 2 MIM#617661) PMID:17334708 PMID:28792876
- SLC39A14 (solute carrier family 39 member 14): green, (biallelic; Hypermanganesemia with dystonia 2, MIM#	617013) PMID:27231142 PMID:29685658
- GSS (glutathione synthetase): green, (biallelic; Glutathione synthetase deficiency MIM#266130; Hemolytic anemia due to glutathione synthetase deficiency MIM#231900) PMID:8896573
- GATM (glycine amidinotransferase): green, (biallelic; Cerebral creatine deficiency syndrome 3 MIM#612718) PMID:11555793 PMID:27604308
- ALDH5A1 (aldehyde dehydrogenase 5 family member A1): green, (biallelic; Succinic semialdehyde dehydrogenase deficiency MIM#271980; disorder of neurotransmitter metabolism) PMID:9683595 PMID:14635103
- ALDH18A1 (aldehyde dehydrogenase 18 family member A1): green, (both monoallelic and biallelic; Cutis laxa, autosomal recessive, type IIIA MIM#219150; Spastic paraplegia 9A, autosomal dominant MIM#601162) PMID:32221810 PMID:11092761
- PFAS (phosphoribosylformylglycinamidine synthase): amber, (biallelic; Inborn error of metabolism, MONDO:0019052, PFAS-related) PMID:40421664
- ALDH6A1 (aldehyde dehydrogenase 6 family member A1): green, (biallelic; Methylmalonate semialdehyde dehydrogenase deficiency MIM#614105; disorder of valine and pyrimidine metabolism) PMID:32151545 PMID:10947204
- GALE (UDP-galactose-4-epimerase): green, (biallelic; Galactose epimerase deficiency MIM#230350; Disorders of galactose metabolism) PMID:27604308 PMID:9700591
- SLC36A2 (solute carrier family 36 member 2): amber, (both monoallelic and biallelic; Hyperglycinuria MIM#138500; Iminoglycinuria, digenic MIM#242600) PMID:19033659 PMID:26141664
